DETROIT562
Homo sapiens, Harmonizome dataset DepMap CRISPR Gene Dependency

Link: https://depmap.org/portal/cell_line/ACH-000207
Set type: cell line
Association: gene-cell line associations by sensitivity of cell line to gene knockdown
Measurement: relative cell proliferation

Genes (480):
CAT ACSBG2 GJB2 PAMR1 OMP DEPDC7 MAPK8IP1 CAMKV MMP27 MMP8 BIRC3 CD59 MMP20 TNRC6C LMBRD2 TCP11L1 CRYL1 C3orf18 VIT DYNC2H1 CHRDL2 YIPF6 SNX15 ITIH4 CREB3L1
ZNF408 NT5DC2 LMO2 ACBD4 CFAP36 ITIH3 RAB9B F2 CHRM4 SFTPB KDM4D MYBPC3 ACER1 CRY2 CSTPP1 ALOX15B TNNC1 PLEKHB1 GJB6 SESN3 APIP FMN1 ESCO1 ABTB2 ITIH1
RELT P4HA3 ZFPL1 PAPOLG ZNF76 FAM161A DNAJB13 MMP10 STAB1 CCDC81 CEACAM8 SLC22A7 MADD MTARC1 GLDN SLC1A2 EML6 EHF CEP126 SCUBE3 RFPL1 COA4 STIMATE SLC35C1 CD300LG
DCUN1D5 HAAO TLR9 TFF2 TRABD2A DNAI1 GLYCTK CHMP1B OSM SIX3 FCER2 GJA10 QSER1 CSTA SLC9C1 SYT1 IQCN KLHDC8B CDRT15L2 GYPE P2RY6 STON1 CCDC158 TCP11 ZNF713
DUS3L ALKBH7 APEH LYG2 SPAM1 KCNN1 UCP3 SPATA32 MUSTN1 UBA7 SLC25A42 NTMT1 ATP6V1E2 MMP13 ZNF283 GNAT1 YIPF2 PHF21A DAG1 CATSPERH UBAP2 CACNA1A SLC35E1 NR1H3 COMMD1
KLC4 ADORA2A NCBP3 IFI6 NKAIN1 THNSL2 BSN ADAM20 NAALADL1 PPIAL4G MMP1 PLA2G4E FJX1 SAC3D1 CARTPT PEX39 GNLY ZNF576 DCAF11 HARBI1 TMEM123 TSPYL6 PPP4R3B HYAL3 FMNL1
SIPA1 OR5C1 CYP27C1 PCYOX1L CFAP70 VDAC3 WDPCP TMEM161A ZNF333 PGM2L1 GUCY2C MPHOSPH8 CCDC71 SANBR TOP6BL NADSYN1 COL8A1 NUDT3 ENDOU IFNE DOCK5 PLA2G4F IFT88 SYCP1 KCNJ13
TIGD3 USP19 CYTH1 TAS2R16 P2RX3 ITGA3 TTBK1 CASTOR1 EMID1 PACSIN3 XKRX CKAP2 CHRM1 KCNK7 OAZ2 MYO7A TMPRSS11B REEP1 UGT3A1 CCDC157 OR4E2 POPDC1 CLHC1 LARGE2 AMPD2
ZSCAN29 MLEC LIX1L SCAF11 SOST USP20 ARHGEF33 CD22 TK1 CAMTA2 MAPDA SLC26A6 MYO1A ARHGAP1 PRLR ITGA10 CDC42EP2 LTA RNF123 IGSF3 MOCS2 PRSS35 TMPRSS11E PINLYP MMP7
CTSW MARF1 LTBP3 GNAI2 SPATS1 INPP5J LRP4 PYY PSPN ZNF483 GANC TSPAN18 SCPEP1 COMMD9 RASL10A CERS1 NCKIPSD GLT8D1 ACOXL FAM234B AP1S2 PEX16 AIPL1 CISH EPGN
EPAS1 SAMD7 DENND1C ACAP1 UGT1A7 AP1B1 OR6S1 EXT2 MYH11 SARAF OR1L6 CAPN3 NDST2 NACAD ENGASE SPIC CIDEB C9orf152 IDO1 OR1A1 GALM BCL6B ZFAND5 DRC5 IFIT1
DUSP18 GJA3 SLC51B CEACAM1 CAPRIN1 CIMIP7 ADM POLH DCP2 PACSIN1 IL17RB KDM4E CCDC80 TJAP1 MAP3K11 PLCXD2 CITED1 CHST8 UBASH3A HSBP1 DDX19A ACCSL PIGC TSPOAP1 TFF3
EDC4 GRK2 FBXO42 HEATR5B RETSAT LYG1 DUSP3 PAAF1 KREMEN1 LY6H QPCT ANKRD27 CYTIP ZNF679 TYW1 EFCAB5 HJV NLRC5 IFT54 VOPP1 TDRD6 GCNT3 SLC22A11 KCNK12 DGKZ
SYNPO2L DOCK6 PBRM1 CHDH SPINK5 PLIN5 DOK1 ACER3 ADGRL1 TEX35 ECM1 GLTP GPATCH11 ALB GPR176 VSIG1 PLAUR GCSAM YIPF3 POLR2M TIMM17A STAC2 ALKBH3 SYNGR2 UGDH
CCDC38 STARD9 GCK IQSEC2 TAS2R8 ADAM11 FOXM1 CALR3 ARHGAP19 DDB2 KIAA1549L SLC2A2 PFDN4 AP5B1 GNMT PRSS54 CNIH2 PRSS3 SEMA3G APOD ANO1 CHRM5 PNPLA1 CCR3 SNX32
TBKBP1 TPPP2 CUL7 SELENOM NPAS4 BRME1 PHF7 XYLT2 RAMP1 SLC5A5 ZNF396 SULT1C3 GRM4 IST1 OR5M8 TM6SF2 MAG STH TNFSF14 OR13C9 DBF4B KRTCAP2 LRRC32 OR1I1 CLU
C3 ZDHHC11 CHRNG GDNF MEIOC NIPSNAP1 FGD2 RCOR2 ARRDC2 LGALS3BP GALT SPINK14 PIGH SYT12 DLX3 LAMB2 OR1E2 IZUMO1 KLHL26 P2RX1 AMPD1 SUSD2 ASB8 TCN2 CZIB
BEND2 YIF1A SHPRH YPEL1 RBM44 IFNA10 FRMD5 PCNX3 PPM1J DQX1 SCML4 DIRAS1 CFAP91 SMPD3 MIF4GD SCG3 HEMK1 HIKESHI TMEM171 PPEF2 DNAAF19 TMEM217 IL17B OR6Y1 CREBZF
CCDC184 EEF1AKMT1 CDKN1A GSTM3 ZNF34 B3GNT6 AKAP5 CYP4F22 IGSF6 SEC14L6 PLBD1 LRRC75B GSTM5 PIP4K2C GPR19 EGFLAM SCG5 TBX10 PGM3 AIF1 ERLEC1 TMEM59L GDPD2 AP1G2 CSDE1
POLD4 LIN9 DALRD3 NINJ1 IHO1
